Organism: Homo sapiens
Source: MSigDB 2026.2.Hs, GO biological process

Members (20):
- ABAT (4-aminobutyrate aminotransferase)
- ABL2 (ABL proto-oncogene 2, non-receptor tyrosine kinase)
- AGTR2 (angiotensin II receptor type 2)
- APOE (apolipoprotein E)
- ATP1A2 (ATPase Na+/K+ transporting subunit alpha 2)
- BLOC1S6 (biogenesis of lysosomal organelles complex 1 subunit 6)
- CHRD (chordin)
- CRBN (cereblon)
- DLG4 (discs large MAGUK scaffold protein 4)
- DRD4 (dopamine receptor D4)
- EIF4A3 (eukaryotic translation initiation factor 4A3)
- HTR1A (5-hydroxytryptamine receptor 1A)
- ITGA3 (integrin subunit alpha 3)
- JPH3 (junctophilin 3)
- LRRK2 (leucine rich repeat kinase 2)
- NLGN2 (neuroligin 2)
- NOG (noggin)
- PENK (proenkephalin)
- SLC1A1 (solute carrier family 1 member 1)
- TUBA1A (tubulin alpha 1a)

Gene list: GOBP_EXPLORATION_BEHAVIOR
exploration behavior
Exact source: GO:0035640
